Organism: Homo sapiens
Source: Alliance of Genome Resources disease annotations
Evidence codes: IAGP association of genotype and phenotype; IEP expression pattern

Associated genes (2):
- WNT7B (Wnt family member 7B): marker, IEP PMID:8168088
- PRLR (prolactin receptor): implicated, IAGP

Disease: breast fibroadenoma
A breast benign neoplasm comprised of fibrous and glandoular tissues located in breast.
Identifier: DOID:1618
Synonyms: cellular fibroadenoma; complex fibroadenoma of breast; fibroadenoma of breast; juvenile fibroadenoma; juvenile fibroadenoma of breast
Parent terms: is a breast benign neoplasm; is a Fibroadenoma
